TG(18:4(6Z,9Z,12Z,15Z)/20:4(5Z,8Z,11Z,14Z)/20:4(8Z,11Z,14Z,17Z))
Homo sapiens, Harmonizome dataset HMDB Metabolites of Enzymes

Link: http://www.hmdb.ca/metabolites/HMDB55472
Set type: metabolite
Association: protein-metabolite associations by manual literature curation
Measurement: association by literature curation

Genes (34):
APOA1, APOA4, APOA5, APOB, APOC3, APOE, CD36, CEL, CES1, CETP, CPT1A, CPT1B, CPT2, DGAT1, DGAT2, LIPA, LIPC, LIPE, LIPF, LIPG, LPL, MGLL, MOGAT1, MOGAT2, MOGAT3,
MTTP, P4HB, PLB1, PNLIP, PNLIPRP1, PNLIPRP2, PNPLA3, PNPLA4, SLC27A1
